KEGG_MEDICUS_REFERENCE_ACTIN_THIN_FILAMENT_LENGTH_REGULATION
Homo sapiens, MSigDB 2026.2.Hs, KEGG MEDICUS pathways

Pathway Definition from KEGG: (TMOD,LMOD) == (ACTA/C+TPM+(NEB,NEBL)) == CAPZ == Z-disc. Actin thin filament, length regulation. Pathway ID: N01819. Pathway type: Reference. Pathway class: nt06539 Cytoskeleton in muscle cells.

Exact source: N01819

Members (18):
ACTA1, ACTC1, CAPZA1, CAPZA2, CAPZA3, CAPZB, LMOD1, LMOD2, LMOD3, NEB, NEBL, TMOD1, TMOD2, TMOD3, TMOD4, TPM1, TPM2, TPM3
